Phenotype: decreased histone H3-K9 trimethylation at subtelomeric heterochromatin during vegetative growth
Species: Schizosaccharomyces pombe
Database: PomBase single-locus phenotype annotations
Description: A cellular process phenotype observed in the vegetative growth phase of the life cycle in which trimethylation of lysine at position 9 of histone H3 in subtelomeric regions occurs to a lower extent than normal.
Identifier: FYPO:0004577
Synonyms: decreased histone H3-K9 trimethylation at subtelomere during vegetative growth; decreased histone H3-K9 trimethylation at subtelomeric region during vegetative growth; decreased histone H3K9 trimethylation at subtelomeric heterochromatin during vegetative growth; decreased subtelomeric histone H3K9 trimethylation during vegetative growth; reduced histone H3-K9 trimethylation at subtelomeric heterochromatin during vegetative growth
Parent terms: is a decreased histone H3-K9 trimethylation during vegetative growth

Genes whose perturbation gives this phenotype (8):
- raf1 (CLRC ubiquitin ligase complex WD repeat subunit Raf1/Dos1): raf1-R576H (amino_acid_mutation, Knockdown, Chromatin immunoprecipitation experiment) PMID:41501458
- mst2 (histone acetyltransferase Mst2): mst2-CDx2 (fusion_or_chimera, Not assayed or wild type, Chromatin immunoprecipitation experiment) PMID:39096900
- snf59 (SWI/SNF complex subunit Snf59): snf59-CDx2 (fusion_or_chimera, Not assayed or wild type, Chromatin immunoprecipitation experiment) PMID:39096900
- abo1 (ATPase histone chaperone Abo1): abo1delta (deletion, Chromatin immunoprecipitation experiment) PMID:32269268
- spt16 (histone H2A-H2B chaperone, FACT complex subunit Spt16): spt16-1 (unknown, Knockdown, Chromatin immunoprecipitation experiment) PMID:34731638
- clr4 (histone lysine H3-K9 methyltransferase (Suv39) Clr4): clr4-I418P (amino_acid_mutation, Not assayed or wild type, Chromatin immunoprecipitation experiment) PMID:28682306; clr4-F449Y (amino_acid_mutation, Not assayed or wild type, Chromatin immunoprecipitation experiment) PMID:28682306; clr4-GS253 (amino_acid_mutation, Not assayed or wild type, Chromatin immunoprecipitation experiment) PMID:34524082; 1 more
- cay1 (cactin): cay1delta (deletion, Chromatin immunoprecipitation experiment) PMID:25398909
- snf5 (SWI/SNF complex subunit Snf5): snf5-CDx2 (fusion_or_chimera, Not assayed or wild type, Chromatin immunoprecipitation experiment) PMID:39096900
